Organism: Homo sapiens
Source: miEAA, miRTarBase mature

microRNAs (14):
- hsa-miR-583
- hsa-miR-515-5p
- hsa-miR-483-5p
- hsa-miR-136-5p
- hsa-miR-4311
- hsa-miR-6802-3p
- hsa-miR-6832-5p
- hsa-miR-411-5p
- hsa-miR-1276
- hsa-miR-519e-5p
- hsa-miR-629-3p
- hsa-miR-1303
- hsa-miR-193b-5p
- hsa-miR-501-5p

microRNA set: GUCA1B
